Compounds and their targets, Probes & Drugs
Organism: Homo sapiens

PD178922: F2 (biochemical pActivity 5.19); PRSS1 (biochemical pActivity 5.11)
PD232050: F2 (biochemical pActivity 5.22); ALDH1A1 (biochemical pActivity 5.9); IMPA1 (biochemical pActivity 4.55)
PD005771: F2 (biochemical pActivity 5.3)
ICX5609225: F2 (biochemical pActivity 5.3); F10 (biochemical pActivity 7.0)
CETRAXATE: F2 (biochemical pActivity 5.36)
True Blue: F2 (biochemical pActivity 5.38)
PD004415: F2 (biochemical pActivity 5.39)
PD230309: F2 (biochemical pActivity 5.49)
PD228340: F2 (biochemical pActivity 5.74); KDM4E (biochemical pActivity 4.65); POLB (biochemical pActivity 4.05)
PD005122: F2 (biochemical pActivity 5.82)
PD005764: F2 (biochemical pActivity 6.0)
PD006079: F2 (biochemical pActivity 6.0)
ZK-813039: F2 (biochemical pActivity 6.0); F10 (biochemical pActivity 11.3); KLKB1 (biochemical pActivity 7.35)
PD229706: F2 (biochemical pActivity 6.02); IMPA1 (biochemical pActivity 4.8)
DYSINOSIN A: F2 (biochemical pActivity 6.35); F7 (biochemical pActivity 6.96)
RWJ-58259: F2 (biochemical pActivity 6.43); F2R (biochemical pActivity 9.82; cellular pActivity 8.0)
OM-189: F2 (biochemical pActivity 6.52)
PD182561: F2 (biochemical pActivity 6.72); F10 (biochemical pActivity 6.36)
CHLORODYSINOSIN A: F2 (biochemical pActivity 6.74)
PD233984: F2 (biochemical pActivity 6.78); AMPC (biochemical pActivity 5.35); L3MBTL1 (biochemical pActivity 6.2)
PD005753: F2 (biochemical pActivity 6.96)
Org-37476: F2 (biochemical pActivity 7.1)
CYCLOTHEONAMIDE E5: F2 (biochemical pActivity 7.17)
PD184032: F2 (biochemical pActivity 7.18)
PD004864: F2 (biochemical pActivity 7.33)
CGH-1668: F2 (biochemical pActivity 7.41)
Bbs-Arg-(D-Pip)-Gly-S-(GS)1-Gly-Hir: F2 (biochemical pActivity 7.44)
BMS-740808: F2 (biochemical pActivity 7.46); F10 (biochemical pActivity 10.52)
PD129701: F2 (biochemical pActivity 7.52)
OSCILLARIN: F2 (biochemical pActivity 7.55)
PD080855: F2 (biochemical pActivity 7.55); F10 (biochemical pActivity 5.8)
PD037665: F2 (biochemical pActivity 7.64)
PD082903: F2 (biochemical pActivity 7.64); F10 (biochemical pActivity 5.55)
PD129699: F2 (biochemical pActivity 7.66)
PD005853: F2 (biochemical pActivity 7.68)
BMS-189664: F2 (biochemical pActivity 7.72)
PD081865: F2 (biochemical pActivity 7.72); F10 (biochemical pActivity 5.8)
PD081428: F2 (biochemical pActivity 7.75); F10 (biochemical pActivity 6.1)
Bz-IEGR-pNA (acetate): F2 (biochemical pActivity 7.75); F10 (biochemical pActivity 6.46)
PD005391: F2 (biochemical pActivity 7.77); F10 (biochemical pActivity 6.81); KLKB1 (biochemical pActivity 4.6)
